# Non-classical monocyte, Undefined

Organism: Homo sapiens
Source: CellMarker 2.0
Tissue: Undefined
Condition: normal

Marker genes (1):
- FCGR3A (Fc gamma receptor IIIa): reported as CD16; experiment (PMID 31543877)

Cell Ontology: CL:0000875
Papers: Human Monocyte Subsets and Phenotypes in Major Chronic Inflammatory Diseases. Frontiers in immunology 2019 (PMID 31543877)
